Organism: Homo sapiens
Source: ChEA3 tissue library, heart
Content: genes co-expressed with the factor in samples of this tissue

Co-expressed genes (300):
HOXD9, ELF5, LRRIQ1, HOXD4, PKHD1, CCDC198, SLC12A1, PAX2, HOXD10, SLC5A8, PCDH15, FAT2, CDH7, CLDN8, PTPRO, FUT9, HOXB9, KCNJ16, RPL35AP31, DACH2, TSBP1, SLC34A1, KCNJ1, TFCP2L1, CASR,
RXFP2, BMP3, HOXD3, SLC13A1, SLC17A1, CLDN16, KCNJ15, ARMC3, RP11-577N1.2, RPL21P109, USP17L2, TMEM72, NKAIN3, AXDND1, DCHS2, FBXL21P, DNAH7, NOTCH2, AC009336.19, HAO2, CHRNA7, RP13-644M16.5, PIK3C2G, VAV3, BTNL2,
CFAP43, OLFM3, ATP6V0A4, SPAG17, CDH16, ADGRG2, IFNK, FMN1, DPP6, CLEC18B, SEMA3D, CUBN, HNF4G, POU3F3, PAX8, ROBO2, HOXA5, HOXD8, RP11-261B23.2, SLC38A4, TINAG, AC005588.2, GPC5, FAT1, ADAMTS16,
POU3F4, ATRNL1, LHFPL3, SETBP1, DNAH6, DACH1, PTPRQ, AC004945.1, SCIN, FRMD1, SULT1C3, MECOM, UGT8, CLEC18A, FREM1, FAT3, BHMT, RPL17P19, GRM7, SLC3A1, WT1, KIAA1210, HOXC4, TAS2R3, OCA2,
TXNP6, HNRNPH1, NEBL, UNC13C, ZNF492, ZNF726, PROM2, USP17L11, HOXA2, AP000866.1, NDST3, MST1L, SYTL2, SLC16A10, LRRC19, FAM133CP, REN, NUP58P1, RP11-86K22.1, CBLN4, ZNF99, DDX17, RP5-862P8.2, ZNF663P, TAS2R4,
RP11-183E9.2, CCDC14, NTRK2, TSGA10, DNAH12, NPHS1, DCC, OPCML, PYGO1, GEMIN8P3, SPEF2, USP17L7, SIX1, TMEM169, NRIP1, RP11-390M11.1, BMPR1B, TMPRSS4, NRG3, SACK1A, UNC5C, ELAVL4, GFRA1, EYA1, RFX3,
PRKCQ, NEXMIF, RHOBTB1, USP6, PRDX3P3, SIX4, AKIRIN1P1, RPL21P32, NBPF10, DNAH5, TDRD5, MTMR7, HOXA10, TMPO, FRAS1, TMCC3, MAGI2, RP11-173G21.1, PHACTR2P1, HEPHL1, PDZRN4, NOS1, STAG3, TCP11X2, EMX2,
PEG3, SYNE2, PCDH18, HOXC5, HOXA9, ZNF594, ANKRD36, ZNF300, ARPP21, TIA1, IGFN1, USF3, NEB, LRP6, LRRC30, PLCD4, AGBL1, ATP2A1, CDH20, CACNA1S, MYH1, PPP1R27, AMPD1, PPDPFL, MYH2,
MYBPC2, TNNI2, MYL1, MYF6, MYL11, TNNC2, CACNG1, ITIH6, RYR1, FAT4, MYBPC1, TMOD4, BCL2, SMTNL1, MYLK2, CLCN1, DYNC2H1, UTRN, DNAH14, CSMD3, ART1, MYH3, UCP3, SLC26A7, ATP2B2,
LBX1, AC026348.1, AGMAT, HOXB3, MEST, STAC3, ADCY2, PRSS37, PRKAG3, SLC36A2, PFKFB1, CA10, RTKN2, SLC8A3, DUSP29, HGD, ZNF736, NNAT, TP63, CASTOR3P, AC109631.1, HOXD11, SALL4P7, HOOK1, PADI2,
ARX, SH2D1B, SCN4A, HNRNPA1P2, GPC3, SNRPGP4, MATR3, AC006355.3, RP4-633I8.3, MBD5, MYOZ1, LRRC3B, TRPM3, KLHL40, RP11-744O11.2, ZNF37BP, CIMIP2B, CENPF, SLAMF6P1, MAP2K6, RP11-259P15.4, CALML6, HOXC11, CHRNA10, CA3,
MYH8, NEURL1, NXF2B, KIF12, CHRND, RP5-966M1.6, TMEM52, HOXB6, CRYBG1, A1CF, WDR17, PHKA1P1, MSTN, NOTCH2NLA, TCP11X1, COBLL1, ANKDD1B, ITGB6, BIN1, CD22, MTRNR2L11, TNNT3, WASF1P1, KCNA7, SYCP1

Transcription factor: SIM1 (SIM bHLH transcription factor 1)
